Gene set: GOCC_NEUROTRANSMITTER_RECEPTOR_COMPLEX
Species: Mus musculus
Database: MSigDB 2026.2.Mm, GO cellular component
Description: neurotransmitter receptor complex
Exact source: GO:0098878

Members (56):
- Abhd12 (abhydrolase domain containing 12)
- Abhd6 (abhydrolase domain containing 6)
- Cacng2 (calcium channel, voltage-dependent, gamma subunit 2)
- Cacng3 (calcium channel, voltage-dependent, gamma subunit 3)
- Cacng4 (calcium channel, voltage-dependent, gamma subunit 4)
- Cacng5 (calcium channel, voltage-dependent, gamma subunit 5)
- Cacng7 (calcium channel, voltage-dependent, gamma subunit 7)
- Cacng8 (calcium channel, voltage-dependent, gamma subunit 8)
- Chrna2 (cholinergic receptor nicotinic alpha 2 subunit)
- Chrna3 (cholinergic receptor, nicotinic, alpha polypeptide 3)
- Chrna4 (cholinergic receptor, nicotinic, alpha polypeptide 4)
- Chrna5 (cholinergic receptor, nicotinic, alpha polypeptide 5)
- Chrna6 (cholinergic receptor, nicotinic, alpha polypeptide 6)
- Chrna7 (cholinergic receptor, nicotinic, alpha polypeptide 7)
- Chrnb2 (cholinergic receptor nicotinic beta 2 subunit)
- Chrnb3 (cholinergic receptor, nicotinic, beta polypeptide 3)
- Chrnb4 (cholinergic receptor, nicotinic, beta polypeptide 4)
- Cnih2 (cornichon family AMPA receptor auxiliary protein 2)
- Cnih3 (cornichon family AMPA receptor auxiliary protein 3)
- Cpt1c (carnitine palmitoyltransferase 1c)
- Dlg3 (discs large MAGUK scaffold protein 3)
- Dlg4 (discs large MAGUK scaffold protein 4)
- Eps8 (EGFR pathway substrate 8)
- Gria1 (glutamate receptor, ionotropic, AMPA1 (alpha 1))
- Gria2 (glutamate receptor, ionotropic, AMPA2 (alpha 2))
- Gria3 (glutamate receptor, ionotropic, AMPA3 (alpha 3))
- Gria4 (glutamate receptor, ionotropic, AMPA4 (alpha 4))
- Grid1 (glutamate receptor, ionotropic, delta 1)
- Grid2 (glutamate receptor, ionotropic, delta 2)
- Grik1 (glutamate receptor, ionotropic, kainate 1)
- Grik2 (glutamate receptor, ionotropic, kainate 2 (beta 2))
- Grik3 (glutamate receptor, ionotropic, kainate 3)
- Grik4 (glutamate receptor, ionotropic, kainate 4)
- Grik5 (glutamate receptor, ionotropic, kainate 5 (gamma 2))
- Grin1 (glutamate receptor, ionotropic, NMDA1 (zeta 1))
- Grin2a (glutamate receptor, ionotropic, NMDA2A (epsilon 1))
- Grin2b (glutamate receptor, ionotropic, NMDA2B (epsilon 2))
- Grin2c (glutamate receptor, ionotropic, NMDA2C (epsilon 3))
- Grin2d (glutamate receptor, ionotropic, NMDA2D (epsilon 4))
- Grin3a (glutamate receptor ionotropic, NMDA3A)
- Grin3b (glutamate receptor, ionotropic, NMDA3B)
- Htr3a (5-hydroxytryptamine (serotonin) receptor 3A)
- Htr3b (5-hydroxytryptamine (serotonin) receptor 3B)
- Lrrtm4 (leucine rich repeat transmembrane neuronal 4)
- Nrn1 (neuritin 1)
- Olfm1 (olfactomedin 1)
- Olfm2 (olfactomedin 2)
- Olfm3 (olfactomedin 3)
- Porcn (porcupine O-acyltransferase)
- Ptk2b (PTK2 protein tyrosine kinase 2 beta)
- Sacm1l (SAC1 suppressor of actin mutations 1-like (yeast))
- Shisa6 (shisa family member 6)
- Shisa8 (shisa family member 8)
- Shisa9 (shisa family member 9)
- Vwc2 (von Willebrand factor C domain containing 2)
- Vwc2l (von Willebrand factor C domain-containing protein 2-like)
